# developmental and epileptic encephalopathy 51

Organism: Caenorhabditis elegans
Source: Alliance of Genome Resources disease annotations
Evidence codes: IEA electronic annotation

A developmental and epileptic encephalopathy characterized by onset of intractable seizures and hypotonia in the first days or weeks of life and severely delayed psychomotor development that has material basis in homozygous or compound heterozygous mutation in the MDH2 gene on chromosome 7q11.

Associated genes (1):
- mdh-2 (Malate dehydrogenase, mitochondrial): implicated via orthology, IEA based on MDH1 (Sce), MDH2 (Hsa)

Identifier: DOID:0080433
Synonyms: DEE51; early infantile epileptic encephalopathy 51; EIEE51
Parent terms: is a early infantile epileptic encephalopathy; is a autosomal recessive disease; is a developmental and epileptic encephalopathy
